NFE2L3 (Homo sapiens): relations recorded in MSigDB transcription factor motif sets

NFE2L3 has its expression controlled by FOXA1; FOXJ1; FOXO4; JUN; NR2F2; PAX4.